atypical hemolytic-uremic syndrome with B factor anomaly
Homo sapiens, GenCC gene-disease validity submissions

Identifier: MONDO:0013042

Genes (1):
- CFB (complement factor B): limited (autosomal dominant, Ambry Genetics); moderate (autosomal dominant, ClinGen) PMID:3140783 PMID:10072540; strong (autosomal dominant, Labcorp Genetics (formerly Invitae)) PMID:2496628 PMID:17182750; limited (unknown, Labcorp Genetics (formerly Invitae)) PMID:21902819 PMID:24152280
